mitral valve prolapse
Mus musculus, Mouse Genome Informatics, Mammalian Phenotype annotations of single-gene genotypes

collapse of one or more of the mitral valve cusps backward allowing blood to leak backwards, usually the result of enlargement of one or more of the valve cusps

Identifier: MP:0006120
Synonyms: bicuspid valve prolapse; left atrioventricular valve prolapse; left AV valve prolapse; mitral valvar prolapse
Parent terms: is a abnormal mitral valve morphology

Genes whose perturbation gives this phenotype (4):
- Dchs1 (dachsous cadherin related 1): Dchs1<tm1.2Irv>/Dchs1<+> PMID:26258302
- Sh3pxd2b (SH3 and PX domains 2B): Sh3pxd2b<Gt(GST_1527_E5)Lex>/Sh3pxd2b<Gt(GST_1527_E5)Lex> PMID:20137777
- Dzip1 (DAZ interacting protein 1): Dzip1<em1Sasl>/Dzip1<+> PMID:31118289
- Fbn1 (fibrillin 1): Fbn1<tm1Hcd>/Fbn1<+> PMID:15546004
